# regulation of necroptotic process

Organism: Homo sapiens
Source: Harmonizome dataset GO Biological Process Annotations 2025
Set type: biological process
Association: gene-biological process associations from curated gene annotations
Measurement: association by literature curation

Any process that modulates the rate, frequency or extent of a necroptotic process, a necrotic cell death process that results from the activation of endogenous cellular processes, such as signaling involving death domain receptors or Toll-like receptors. (Gene Ontology, GO_0060544)

Genes (21):
ADPRS, AIFM1, ARHGEF2, BIRC2, BIRC3, CASP6, CASP8, CFLAR, CYLD, FZD9, ITCH, OGT, PARP1, PELI1, PRKN, RIPK1, RIPK3, SLC25A4, SPATA2, YBX3, ZBP1

Link: http://amigo.geneontology.org/amigo/term/GO:0060544
